Organism: Homo sapiens
Source: Harmonizome dataset HMDB Metabolites of Enzymes
Set type: metabolite
Association: protein-metabolite associations by manual literature curation
Measurement: association by literature curation

Genes (4):
- ADRB2 (adrenoceptor beta 2)
- ADRB1 (adrenoceptor beta 1)
- CYP1A2 (cytochrome P450 family 1 subfamily A member 2)
- CYP2D6 (cytochrome P450 family 2 subfamily D member 6 (gene/pseudogene))

Gene list: Betaxolol
A propanolamine that is 3-aminopropane-1,2-diol in which the hydrogen of the primary hydoxy is substituted by a 4-[2-(cyclopropylmethoxy)ethyl]phenyl group and one of the hydrogens attached to the amino group is substituted by isopropyl. It is a selective beta1-receptor blocker and is used in the treatment of glaucoma as well as hypertension, arrhythmias, and coronary heart disease. It is also used to reduce non-fatal cardiac events in patients with heart failure. (Chemical Entities of Biological Interest Ontology, CHEBI_3082)
Link: http://www.hmdb.ca/metabolites/HMDB14341
